Cell type: Monocyte, Peripheral blood, B-cell Lymphoma
Species: Homo sapiens
Database: CellMarker 2.0
Cell Ontology: CL:0000576
Papers: Circulating Myeloid Regulatory Cells: Promising Biomarkers in B-Cell Lymphomas. Frontiers in immunology 2021 (PMID 33603754)
Tissue: Peripheral blood
Condition: B-cell Lymphoma

Marker genes (2):
- CD14 (CD14 molecule): experiment (PMID 33603754)
- FCGR3A (Fc gamma receptor IIIa): reported as CD16; experiment (PMID 33603754)
